absent occipital bone
Mus musculus, Mouse Genome Informatics, Mammalian Phenotype annotations of single-gene genotypes

absence of the bone at the lower, posterior part of the skull

Identifier: MP:0004440
Parent terms: is a abnormal occipital bone morphology

Genes whose perturbation gives this phenotype (4):
- Disp1 (dispatched RND transporter family member 1): Disp1<icb>/Disp1<tm1Amc> PMID:15269168
- Morc2a (microrchidia 2A): Morc2a<em1(IMPC)Wtsi>/Morc2a<em1(IMPC)Wtsi>
- Runx2 (runt related transcription factor 2): Runx2<tm1Ldq>/Runx2<tm1Ldq> PMID:15007057; Runx2<tm1Hkiy>/Runx2<tm1Hkiy> PMID:25244033
- Tgfb2 (transforming growth factor, beta 2): Tgfb2<tm1Doe>/Tgfb2<tm1Doe> PMID:9217007
